Non-obstructive Azoospermia
Homo sapiens, Enrichr library GeDiPNet 2023

Set type: genes associated with a disease
Resource: http://gedipnet.bicnirrh.res.in/

Genes (72):
ANOS1 BTNL2 CFB CFTR CHD7 CHSY1 CYP21A2 DAZ1 DAZ2 DAZ3 DAZ4 DDX3Y DMRT1 DNMT3B DUSP6 FANCM FAT1 FGF17 FGF8 FGFR1 GALNT12 GNRH1 GNRHR HLA-DRA HLA-DRB9
HS6ST1 IL12A-AS1 KISS1 KISS1R KLHL10 LINC01828 LINC01829 LINC02150 LINC02269 LINC02277 MAPK6 MARCO MEIOB MOBP NALF1 NANOS1 NPAS2 NPAS2-AS1 NR5A1 NSMF PLCH2 PROK2 PROKR2 PTK2 PTPRD
RBMY1A1 SLCO5A1 SOHLH1 SOX5 SPRY4 SYCE1 SYCP3 TAC3 TACR3 TAF4B TDRD9 TDRKH TEX11 TEX14 TEX15 TSBP1 TSBP1-AS1 TSPY1 USP9Y WDR11 XRCC2 ZMYND15
